Organism: Mus musculus
Source: miEAA, NPInter mature

microRNAs (8):
mmu-miR-193a-3p, mmu-miR-30e-3p, mmu-miR-30c-2-3p, mmu-miR-3099-3p, mmu-miR-30d-5p, mmu-miR-384-3p, mmu-miR-30a-3p, mmu-miR-30b-3p

microRNA set: Dstyk
